Organism: Homo sapiens
Source: Enrichr library Elsevier Pathway Collection
Set type: genes taking part in a curated pathway
Resource: http://www.transgene.ru/disease-pathways/

Genes (32):
- AKT2 (AKT serine/threonine kinase 2)
- CDC42 (cell division cycle 42)
- EP300 (EP300 lysine acetyltransferase)
- GATA2 (GATA binding protein 2)
- IGF1 (insulin like growth factor 1)
- IGF1R (insulin like growth factor 1 receptor)
- IGF2 (insulin like growth factor 2)
- INS (insulin)
- IRS1 (insulin receptor substrate 1)
- KAT2B (lysine acetyltransferase 2B)
- MAP2K3 (mitogen-activated protein kinase kinase 3)
- MAP2K5 (mitogen-activated protein kinase kinase 5)
- MAP2K6 (mitogen-activated protein kinase kinase 6)
- MAP3K1 (mitogen-activated protein kinase kinase kinase 1)
- MAP3K3 (mitogen-activated protein kinase kinase kinase 3)
- MAPK12 (mitogen-activated protein kinase 12)
- MAPK14 (mitogen-activated protein kinase 14)
- MAPK7 (mitogen-activated protein kinase 7)
- MEF2A (myocyte enhancer factor 2A)
- MEF2C (myocyte enhancer factor 2C)
- MEF2D (myocyte enhancer factor 2D)
- MYOD1 (myogenic differentiation 1)
- MYOG (myogenin)
- PAK1 (p21 (RAC1) activated kinase 1)
- PAK2 (p21 (RAC1) activated kinase 2)
- PDPK1 (3-phosphoinositide dependent protein kinase 1)
- PTK2B (protein tyrosine kinase 2 beta)
- RAC1 (Rac family small GTPase 1)
- SENP3 (SUMO specific peptidase 3)
- SRC (SRC proto-oncogene, non-receptor tyrosine kinase)
- VAV1 (vav guanine nucleotide exchange factor 1)
- VAV2 (vav guanine nucleotide exchange factor 2)

Gene list: IGF1R -> MEF/MYOD/MYOG Signaling
